GO term: L-malate dehydrogenase (NAD+) activity
Species: Schizosaccharomyces pombe
Database: Gene Ontology annotations
Description: Catalysis of the reaction: (S)-malate + NAD+ = oxaloacetate + NADH + H+.
Identifier: GO:0030060
Synonyms: NAD-L-malate dehydrogenase activity
Parent terms: is a malate dehydrogenase activity; is a oxidoreductase activity, acting on the CH-OH group of donors, NAD or NADP as acceptor
Aspect: molecular function
Evidence codes: IBA biological aspect of ancestor; IEA electronic annotation

Genes annotated directly (1):
- mdh1 (malate dehydrogenase): enables, IEA; IBA
